# cell communication by electrical coupling involved in cardiac conduction

Organism: Mus musculus
Source: Gene Ontology annotations
Aspect: biological process
Evidence codes: IEA electronic annotation; IMP mutant phenotype; ISO sequence orthology

The process that mediates signaling interactions between one cell and another cell by transfer of current between their adjacent cytoplasms via intercellular protein channels and contributes to the process of cardiac conduction.

Genes annotated directly (3):
- Gja5 (gap junction protein, alpha 5): acts upstream of or within, IMP PMID:11046183 | involved in, IEA; ISO
- Slc8a1 (solute carrier family 8 (sodium/calcium exchanger), member 1): involved in, ISO
- Gja1 (gap junction protein, alpha 1): involved in, IEA

Further genes annotated to more specific terms (3):
- Gjc1 (gap junction protein, gamma 1)
- Gjd3 (gap junction protein, delta 3)
- Tbx5 (T-box 5)

Identifier: GO:0086064
Parent terms: is a cell communication by electrical coupling; is a cell communication involved in cardiac conduction
Child terms with annotated genes: atrial cardiac muscle cell to AV node cell communication by electrical coupling (1); AV node cell to bundle of His cell communication by electrical coupling (3); bundle of His cell to Purkinje myocyte communication by electrical coupling (2)
